# regulation of thalamus size

Organism: Bos taurus
Source: Gene Ontology annotations
Aspect: biological process
Evidence codes: IEA electronic annotation; ISS sequence or structural similarity

Any process that modulates the size of the thalamus. The thalamus is a part of the diencephalon that is composed of the dorsal thalamus and the ventral thalamus.

Genes annotated directly (1):
- SLC6A4 (solute carrier family 6 member 4): involved in, ISS; IEA

Identifier: GO:0090067
Parent terms: is a regulation of anatomical structure size
